# Factors and pathways affecting insulin-like growth factor (IGF1)-Akt signaling

Organism: Homo sapiens
Source: miEAA, miRPathDB WikiPathways mature

microRNAs (90):
- hsa-let-7a-3p
- hsa-let-7b-3p
- hsa-let-7f-1-3p
- hsa-let-7f-2-3p
- hsa-let-7g-5p
- hsa-let-7i-5p
- hsa-miR-101-3p
- hsa-miR-105-5p
- hsa-miR-1185-1-3p
- hsa-miR-1185-2-3p
- hsa-miR-125a-5p
- hsa-miR-126-3p
- hsa-miR-1277-5p
- hsa-miR-128-3p
- hsa-miR-130b-3p
- hsa-miR-133a-3p
- hsa-miR-133b
- hsa-miR-138-5p
- hsa-miR-139-5p
- hsa-miR-140-5p
- hsa-miR-141-3p
- hsa-miR-143-3p
- hsa-miR-144-3p
- hsa-miR-145-5p
- hsa-miR-148a-3p
- hsa-miR-152-3p
- hsa-miR-155-5p
- hsa-miR-15a-5p
- hsa-miR-15b-5p
- hsa-miR-16-5p
- hsa-miR-182-5p
- hsa-miR-190a-3p
- hsa-miR-1910-5p
- hsa-miR-195-5p
- hsa-miR-196b-5p
- hsa-miR-199a-3p
- hsa-miR-199a-5p
- hsa-miR-200a-3p
- hsa-miR-200c-3p
- hsa-miR-203a-3p
- hsa-miR-206
- hsa-miR-223-3p
- hsa-miR-224-5p
- hsa-miR-23a-3p
- hsa-miR-26a-1-3p
- hsa-miR-27a-3p
- hsa-miR-29a-3p
- hsa-miR-29b-1-5p
- hsa-miR-29b-3p
- hsa-miR-3191-5p
- hsa-miR-3200-5p
- hsa-miR-323a-3p
- hsa-miR-329-3p
- hsa-miR-34a-3p
- hsa-miR-34a-5p
- hsa-miR-369-3p
- hsa-miR-374b-5p
- hsa-miR-425-5p
- hsa-miR-4310
- hsa-miR-4697-3p
- hsa-miR-4720-5p
- hsa-miR-4727-5p
- hsa-miR-4789-3p
- hsa-miR-4789-5p
- hsa-miR-4799-3p
- hsa-miR-486-5p
- hsa-miR-492
- hsa-miR-494-3p
- hsa-miR-497-5p
- hsa-miR-5011-5p
- hsa-miR-518c-5p
- hsa-miR-548at-5p
- hsa-miR-5588-5p
- hsa-miR-5692b
- hsa-miR-5692c
- hsa-miR-625-3p
- hsa-miR-638
- hsa-miR-6740-5p
- hsa-miR-6764-3p
- hsa-miR-6824-3p
- hsa-miR-7-5p
- hsa-miR-708-5p
- hsa-miR-711
- hsa-miR-7157-5p
- hsa-miR-889-5p
- hsa-miR-9-3p
- hsa-miR-98-3p
- hsa-miR-98-5p
- hsa-miR-99a-5p
- hsa-miR-99b-5p
